familial renal glucosuria
Xenopus laevis, Alliance of Genome Resources disease annotations

A renal glycosuria that has material basis in homozygous, compound heterozygous, or heterozygous mutation in the SLC5A2 gene on chromosome 16p11.2.

Identifier: DOID:0070613
Synonyms: familial renal glycosuria; FRG; hereditary renal glycosuria; SGLT2 deficiency; SLC5A2-RELATED CONDITION
Parent terms: is a autosomal dominant disease; is a autosomal recessive disease; is a renal glycosuria
Evidence codes: IEA electronic annotation

Associated genes (1):
- slc5a2.L (solute carrier family 5 (sodium/glucose cotransporter), member 2 L homeolog): implicated via orthology, IEA based on SLC5A2 (Hsa)
